Therapeutic Target Database, clinical trial target

Drugs by highest clinical status
Phase 3: VM-202 (modulator); ANG-3777; Donaperminogene seltoplasmid
Phase 2: Ficlatuzumab (inhibitor); Collategene
Phase 1/2: MP0250 (inhibitor)
Phase 1: TAK-701 (modulator); ABI-011 (inhibitor)
Discontinued in Phase 2: Rilotumumab
Investigative: O2-Sulfo-Glucuronic Acid (inhibitor); N,O6-Disulfo-Glucosamine (inhibitor)

Function: Activating ligand for the receptor tyrosine kinase MET by binding to it and promoting its dimerization. Potent mitogen for mature parenchymal hepatocyte cells, seems to be a hepatotrophic factor, and acts as a growth factor for a broad spectrum of tissues and cell types.
Class: Peptidase
Synonyms: Scatter factor; SF; Hepatopoietin-A; Hepatopoeitin A; HPTA
Gene: HGF
Target: Hepatocyte growth factor (HGF)
